reductive iron assimilation
Candida albicans SC5314, Gene Ontology annotations

A process in which iron is solubilized by reduction from Fe3+ to Fe2+ via a cell surface reductase and subsequent transport of the iron across the membrane by iron uptake proteins.

Identifier: GO:0033215
Synonyms: iron assimilation by reduction and transport
Parent terms: is a iron ion import across plasma membrane
Aspect: biological process
Evidence codes: IBA biological aspect of ancestor; IEA electronic annotation; IMP mutant phenotype

Genes annotated directly (4):
- ALS3 (adhesin ALS3): acts upstream of or within, IMP PMID:19023418
- FET3 (ferroxidase): acts upstream of or within, IEA | involved in, IBA
- FRP1 (Frp1p): acts upstream of or within, IEA
- FTR1 (high-affinity iron permease): acts upstream of or within, IEA

Genes annotated directly: involved in, IBA (4):
FET34, FET99, FET31, FET33
